NEK4 (NIMA related kinase 4)
Homo sapiens, KEA3, STRING.bind library

Content: physical partners from STRING

Interacting proteins (9):
CTNNA1, NEK6, NEK7, NPHP4, RPGR, RPGRIP1, SLC25A4, TUBA3C, TUBB1
